Gene set: OR5H6
Species: Homo sapiens
Database: Harmonizome dataset Pathway Commons Protein-Protein Interactions
Description: olfactory receptor, family 5, subfamily H, member 6 (gene/pseudogene). Olfactory receptors interact with odorant molecules in the nose, to initiate a neuronal response that triggers the perception of a smell. The olfactory receptor proteins are members of a large family of G-protein-coupled receptors (GPCR) arising from single coding-exon genes. Olfactory receptors share a 7-transmembrane domain structure with many neurotransmitter and hormone receptors and are responsible for the recognition and G protein-mediated transduction of odorant signals. The olfactory receptor gene family is the largest in the genome. The nomenclature assigned to the olfactory receptor genes and proteins for this organism is independent of other organisms. [provided by RefSeq, Jul 2008] (NCBI Entrez Gene Database, 79295)
Link: http://www.ncbi.nlm.nih.gov/gene/79295
Set type: interacting protein
Association: protein-protein associations from low-throughput or high-throughput protein-protein interaction data
Measurement: association by data aggregation

Genes (16):
C3 KRT9 HBB RUNX1 FN1 ACP3 APOL1 CTR9 PAPPA APOA1 BAZ1B IGHG1 IGHM IGKC TIAM1 KRT1
